Organism: Mus musculus
Source: miEAA, GO Annotations indirect mature

microRNAs (38):
- mmu-miR-344-3p
- mmu-miR-155-5p
- mmu-miR-17-5p
- mmu-miR-29b-2-5p
- mmu-miR-93-5p
- mmu-miR-20a-5p
- mmu-miR-16-5p
- mmu-miR-27a-3p
- mmu-miR-26a-5p
- mmu-miR-223-3p
- mmu-miR-362-3p
- mmu-miR-9-5p
- mmu-miR-130b-3p
- mmu-miR-466i-3p
- mmu-miR-181b-5p
- mmu-miR-541-5p
- mmu-miR-1a-3p
- mmu-miR-709
- mmu-miR-24-3p
- mmu-miR-106a-5p
- mmu-miR-466m-3p
- mmu-miR-20b-5p
- mmu-miR-669f-3p
- mmu-miR-495-3p
- mmu-miR-466o-3p
- mmu-miR-329-3p
- mmu-miR-466q
- mmu-miR-327
- mmu-miR-5101
- mmu-miR-466f-3p
- mmu-miR-467f
- mmu-miR-1192
- mmu-miR-27b-3p
- mmu-miR-15a-5p
- mmu-miR-669c-3p
- mmu-miR-205-5p
- mmu-miR-106b-5p
- mmu-miR-19b-3p

microRNA set: positive regulation of cardiac muscle cell differentiation (GO:2000727)
